# 12941627-table1b

Organism: Homo sapiens
Source: Harmonizome dataset GeneSigDB Published Gene Signatures
Set type: PubMedID
Association: gene-PubMedID associations by PubMedID of publication reporting gene signature
Measurement: association by data aggregation

Genes (37):
- CD151 (CD151 molecule (Raph blood group))
- S100A6 (S100 calcium binding protein A6)
- IRF8 (interferon regulatory factor 8)
- BLOC1S1 (biogenesis of lysosomal organelles complex 1 subunit 1)
- RND2 (Rho family GTPase 2)
- ATL2 (atlastin GTPase 2)
- PSEN2 (presenilin 2)
- GLYCAM1 (glycosylation dependent cell adhesion molecule 1 (pseudogene))
- UROS (uroporphyrinogen III synthase)
- LAMB2 (laminin subunit beta 2)
- MOCS2 (molybdenum cofactor synthesis 2)
- MAPT (microtubule associated protein tau)
- PHYHD1 (phytanoyl-CoA dioxygenase domain containing 1)
- ANXA7 (annexin A7)
- TIMP3 (TIMP metallopeptidase inhibitor 3)
- SELENOP (selenoprotein P)
- CIRBP (cold inducible RNA binding protein)
- MDK (midkine)
- SCG3 (secretogranin III)
- S100A1 (S100 calcium binding protein A1)
- ABCA1 (ATP binding cassette subfamily A member 1)
- CRYAB (crystallin alpha B)
- ST8SIA2 (ST8 alpha-N-acetyl-neuraminide alpha-2,8-sialyltransferase 2)
- TAGLN3 (transgelin 3)
- CXCL9 (C-X-C motif chemokine ligand 9)
- LCN2 (lipocalin 2)
- UGP2 (UDP-glucose pyrophosphorylase 2)
- CPT1A (carnitine palmitoyltransferase 1A)
- CTSL (cathepsin L)
- PCED1A (PC-esterase domain containing 1A)
- PTGDS (prostaglandin D2 synthase)
- APLP1 (amyloid beta precursor like protein 1)
- TJP2 (tight junction protein 2)
- SNTA1 (syntrophin alpha 1)
- TUBA4A (tubulin alpha 4a)
- GADD45B (growth arrest and DNA damage inducible beta)
- SMO (smoothened, frizzled class receptor)

Study: PMID:12941627
Link: http://genesigdb.org/genesigdb/signaturedetail.jsp?signatureId=12941627-table1b
